# regulation of complement-dependent cytotoxicity (GO:1903659)

Organism: Rattus norvegicus
Source: miEAA, GO Annotations indirect mature

microRNAs (1):
- rno-miR-200a-3p
